Cholinergic interneuron, Brain
Mus musculus, CellMarker 2.0

Papers: Functional and molecular heterogeneity of D2R neurons along dorsal ventral axis in the striatum. Nature communications 2020 (PMID 32327644)
Tissue: Brain
Condition: normal

Marker genes (9):
- Ntrk1 (neurotrophic tyrosine kinase, receptor, type 1): experiment (PMID 32327644)
- Slc17a8 (solute carrier family 17 (sodium-dependent inorganic phosphate cotransporter), member 8): experiment (PMID 32327644)
- Slc18a3 (solute carrier family 18 (vesicular monoamine), member 3): experiment (PMID 32327644)
- Crabp2 (cellular retinoic acid binding protein II): experiment (PMID 32327644)
- Popdc1 (popeye domain cAMP effector 1): experiment (PMID 32327644)
- Chat (choline O-acetyltransferase): experiment (PMID 32327644)
- Ufsp1 (UFM1-specific peptidase 1): experiment (PMID 32327644)
- Ache (acetylcholinesterase): experiment (PMID 32327644)
- Ecel1 (endothelin converting enzyme-like 1): experiment (PMID 32327644)
